# Fetal Growth Retardation

Organism: Rattus norvegicus
Source: Rat Genome Database disease ontology annotations
Evidence codes: IDA direct assay; IEP expression pattern; ISO sequence orthology

The failure of a FETUS to attain its expected FETAL GROWTH at any GESTATIONAL AGE.

Genes annotated directly (125):
- Unc13a (unc-13 homolog A): IEP PMID:18787382
- Hadha (hydroxyacyl-CoA dehydrogenase trifunctional multienzyme complex subunit alpha): IEP PMID:11124150
- Slc2a3 (solute carrier family 2 member 3): IEP PMID:11738800
- Igf1r (insulin-like growth factor 1 receptor): IEP PMID:12536576; ISO from CTD PMID:14657428; ISO PMID:14657428 | onset, IEP PMID:24239160
- Prdx6 (peroxiredoxin 6): IEP PMID:25171874; ISO PMID:25171874
- Bax (BCL2 associated X, apoptosis regulator): treatment, IEP PMID:22932950
- Srebf1 (sterol regulatory element binding transcription factor 1): IEP PMID:19017816
- Nipbl (NIPBL, cohesin loading factor): ISO from ClinVar
- Fto (FTO, alpha-ketoglutarate dependent dioxygenase): IEP PMID:25054679; ISO PMID:25054679
- Bmp4 (bone morphogenetic protein 4): IEP PMID:22710965
- Mthfd1 (methylenetetrahydrofolate dehydrogenase, cyclohydrolase and formyltetrahydrofolate synthetase 1): ISO PMID:22378735 | susceptibility, ISO PMID:18771981; ISO PMID:25118499
- Bcl2 (BCL2, apoptosis regulator): treatment, IEP PMID:22932950
- Nos3 (nitric oxide synthase 3): IEP PMID:19709742; IEP PMID:29741931; ISO from CTD PMID:22421449
- Tfam (transcription factor A, mitochondrial): ISO from ClinVar PMID:27448789
- Samd9 (sterile alpha motif domain containing 9): ISO from ClinVar; ISO from CTD PMID:27182967
- Orc1 (origin recognition complex, subunit 1): ISO from CTD PMID:21358633
- Dhcr24 (24-dehydrocholesterol reductase): ISO from ClinVar PMID:25741868
- Cyp11a1 (cytochrome P450, family 11, subfamily a, polypeptide 1): IEP PMID:17881205
- Dusp5 (dual specificity phosphatase 5): IEP PMID:16940436
- Crebbp (CREB binding lysine acetyltransferase): ISO from ClinVar PMID:25741868
- Ddx3x (DEAD-box helicase 3, X-linked): ISO from ClinVar PMID:25741868
- Adipor1 (adiponectin receptor 1): treatment, IEP PMID:23533720
- Poc1a (POC1 centriolar protein A): ISO from ClinVar PMID:25741868
- Acta2 (actin alpha 2, smooth muscle): ISO from CTD PMID:28157488
- Cps1 (carbamoyl-phosphate synthase 1): IEP PMID:3973436
- Elk1 (ETS transcription factor ELK1): ISO PMID:20008130
- Slc38a2 (solute carrier family 38, member 2): IEP PMID:21812961
- Il1a (interleukin 1 alpha): ISO PMID:11005132
- Muc4 (mucin 4, cell surface associated): IEP PMID:19287349
- Gstm1 (glutathione S-transferase mu 1): ISO PMID:19147266 | susceptibility, ISO PMID:22310945
- Serpine1 (serpin family E member 1): ISO PMID:8018914
- Arg1 (arginase 1): IEP PMID:29741931
- Aldh18a1 (aldehyde dehydrogenase 18 family, member A1): ISO PMID:26320891
- Pnpo (pyridoxamine 5'-phosphate oxidase): ISO from ClinVar PMID:24266778
- Slc2a1 (solute carrier family 2 member 1): IEP PMID:11738800; IEP PMID:9886959
- Sod1 (superoxide dismutase 1): ISO from CTD PMID:21893188
- Grin2b (glutamate ionotropic receptor NMDA type subunit 2B): treatment, IEP PMID:20423831
- Smarca4 (SWI/SNF related BAF chromatin remodeling complex subunit ATPase 4): IDA PMID:25972460
- Agtr1a (angiotensin II receptor, type 1a): IEP PMID:21303825
- Mdm2 (MDM2 proto-oncogene): IEP PMID:15563574
- Ren (renin): ISO from CTD PMID:17537837
- Ghrl (ghrelin and obestatin prepropeptide): disease progression, IEP PMID:20637157
- Slfn14 (schlafen family member 14): ISO from ClinVar PMID:25741868
- Nr3c1 (nuclear receptor subfamily 3, group C, member 1): IDA PMID:20388836; IEP PMID:17272666
- Hnf4a (hepatocyte nuclear factor 4, alpha): ISO PMID:20126273
- Sin3a (SIN3 transcription regulator family member A): IDA PMID:18464933
- Apoe (apolipoprotein E): IEP PMID:19923365
- Col2a1 (collagen type II alpha 1 chain): IEP PMID:22995397
- Cad (carbamoyl-phosphate synthetase 2, aspartate transcarbamylase, and dihydroorotase): IEP PMID:3973436
- Nfe2l2 (NFE2 like bZIP transcription factor 2): IEP PMID:25171874; ISO PMID:25171874 | treatment, IEP PMID:23910525
- Srebf1_v2: IEP PMID:19017816
- Anapc2 (anaphase promoting complex subunit 2): ISO PMID:25724728
- Casp3 (caspase 3): treatment, IEP PMID:22932950
- Grin2a (glutamate ionotropic receptor NMDA type subunit 2A): IEP PMID:20398734
- Hdac2 (histone deacetylase 2): IEP PMID:24717552
- Pck1 (phosphoenolpyruvate carboxykinase 1): IEP PMID:12538794
- Ace (angiotensin I converting enzyme): IEP PMID:24847689
- Igf2 (insulin-like growth factor 2): IEP PMID:1408464; ISO from CTD PMID:12087403
- Dlk1 (delta like non-canonical Notch ligand 1): ISO from CTD PMID:27776119
- Cacna1c (calcium voltage-gated channel subunit alpha1 C): IEP PMID:20873977
- Abcb1a (ATP binding cassette subfamily B member 1A): IEP PMID:16225763
- Vdr (vitamin D receptor): ISO PMID:25716068
- Muc1 (mucin 1, cell surface associated): IEP PMID:19287349
- Atp5f1b (ATP synthase F1 subunit beta): IEP PMID:26342040
- Ghsr (growth hormone secretagogue receptor): disease progression, IEP PMID:20637157
- Mecp2 (methyl CpG binding protein 2): IEP PMID:16380407
- Irs2 (insulin receptor substrate 2): IEP PMID:20720385
- Igf1 (insulin-like growth factor 1): IEP PMID:19088829 | onset, IEP PMID:24239160 | treatment, IEP PMID:15506645; ISO PMID:9284279
- Slc2a2 (solute carrier family 2 member 2): IEP PMID:9886959
- Des (desmin): ISO from CTD PMID:28157488
- Adipor2 (adiponectin receptor 2): treatment, IEP PMID:23533720
- Pparg (peroxisome proliferator-activated receptor gamma): IEP PMID:21425435
- Grik2 (glutamate ionotropic receptor kainate type subunit 2): ISO from ClinVar PMID:25741868
- Gdnf (glial cell derived neurotrophic factor): IEP PMID:25986755
- Ptger3 (prostaglandin E receptor 3): IEP PMID:15990166
- Otc (ornithine transcarbamylase): IEP PMID:8929856
- Fos (Fos proto-oncogene, AP-1 transcription factor subunit): treatment, IEP PMID:26322574
- Pomc (proopiomelanocortin): IEP PMID:19390493
- Muc2 (mucin 2, oligomeric mucus/gel-forming): IEP PMID:19287349
- Nos2 (nitric oxide synthase 2): IEP PMID:19709742
- Star (steroidogenic acute regulatory protein): IEP PMID:17881205
- Glud1 (glutamate dehydrogenase 1): ISO from CTD PMID:19500843
- G6pc1 (glucose-6-phosphatase catalytic subunit 1): IEP PMID:15448092; IEP PMID:23744881
- Ppargc1a (PPARG coactivator 1 alpha): IEP PMID:18433551
- Cth (cystathionine gamma-lyase): ISO from CTD PMID:28157488
- Dusp1 (dual specificity phosphatase 1): IEP PMID:12487923
- Comt (catechol-O-methyltransferase): ISO from CTD PMID:23667712
- Gstt1 (glutathione S-transferase theta 1): ISO PMID:19147266 | susceptibility, ISO PMID:22310945
- Thra (thyroid hormone receptor alpha): ISO from CTD PMID:29753845
- Apoh (apolipoprotein H): ISO PMID:24642748
- Agt (angiotensinogen): IEP PMID:26270574; ISO from CTD PMID:17537837; ISO PMID:20530295
- Hdac1 (histone deacetylase 1): IDA PMID:18464933; IEP PMID:16380407; IEP PMID:24717552
- Kdm6a (lysine demethylase 6A): ISO from ClinVar
- Aspm (assembly factor for spindle microtubules): ISO from ClinVar PMID:14574646
- Atp5f1a (ATP synthase F1 subunit alpha): IEP PMID:26633942
- Thrb (thyroid hormone receptor beta): ISO from CTD PMID:29753845
- Dnmt1 (DNA methyltransferase 1): IEP PMID:12869365; IEP PMID:16380407; IEP PMID:24717552
- Pycr1 (pyrroline-5-carboxylate reductase 1): ISO from ClinVar PMID:23531708
- Nos1 (nitric oxide synthase 1): IEP PMID:19709742
- Mmp2 (matrix metallopeptidase 2): ISO PMID:17367869; ISO from CTD PMID:28157488
- Dnmt3b (DNA methyltransferase 3 beta): IEP PMID:24717552
- Rbp1 (retinol binding protein 1): ISO from CTD PMID:28157488
- Cacna1d (calcium voltage-gated channel subunit alpha1 D): IEP PMID:20873977
- Adipoq (adiponectin, C1Q and collagen domain containing): treatment, IEP PMID:23533720
- Esrrg (estrogen-related receptor gamma): ISO from CTD PMID:35220427
- Cyp1a1 (cytochrome P450, family 1, subfamily a, polypeptide 1): IEP PMID:16225763; IEP PMID:18442069; ISO PMID:17706398
- Pdgfa (platelet derived growth factor subunit A): ISO PMID:11005132
- Hsd11b2 (hydroxysteroid 11-beta dehydrogenase 2): IEP PMID:17272666
- Fas (Fas cell surface death receptor): ISO PMID:16169656 | susceptibility, ISO PMID:15695771
- Irs1 (insulin receptor substrate 1): IEP PMID:22995397
- Cyp11b2 (cytochrome P450, family 11, subfamily b, polypeptide 2): IEP PMID:19923365
- Pdx1 (pancreatic and duodenal homeobox 1): IDA PMID:18464933; IEP PMID:12606515
- Gria1 (glutamate ionotropic receptor AMPA type subunit 1): IEP PMID:20398734
- Tff3 (trefoil factor 3): IEP PMID:19287349
- Cyp11b1 (cytochrome P450, family 11, subfamily b, polypeptide 1): IEP PMID:19923365
- Pdgfb (platelet derived growth factor subunit B): ISO PMID:11005132
- Agtr2 (angiotensin II receptor, type 2): IEP PMID:21303825
- Igf2r (insulin-like growth factor 2 receptor): IEP PMID:1408464
- Son (SON DNA and RNA binding protein): ISO from ClinVar
- Igfbp3 (insulin-like growth factor binding protein 3): IEP PMID:16923367; ISO PMID:19217707; ISO PMID:19591553; 2 more | treatment, IEP PMID:15506645
- Ptgs2 (prostaglandin-endoperoxide synthase 2): IEP PMID:17272666
- Lep (leptin): IDA PMID:21353474
- Faslg (Fas ligand): ISO PMID:16169656 | severity, ISO PMID:23582102
- Dars1 (aspartyl-tRNA synthetase 1): ISO from ClinVar PMID:25741868
- Ptpn11 (protein tyrosine phosphatase, non-receptor type 11): treatment, IEP PMID:19491300

Further genes annotated to more specific terms (51):
- Acta1 (actin, alpha 1, skeletal muscle)
- Adss1 (adenylosuccinate synthase 1)
- Agk (acylglycerol kinase)
- Agrn (agrin)
- Aldh5a1 (aldehyde dehydrogenase 5 family, member A1)
- Asah1 (N-acylsphingosine amidohydrolase 1)
- Bcs1l (BCS1 ubiquinol-cytochrome c reductase complex chaperone)
- Bltp1 (bridge-like lipid transfer protein family member 1)
- Cdkn1c (cyclin-dependent kinase inhibitor 1C)
- Chrnd (cholinergic receptor nicotinic delta subunit)
- Cntnap1 (contactin associated protein 1)
- Cpap (centrosome assembly and centriole elongation protein)
- Dclre1b (DNA cross-link repair 1B)
- Dkc1 (dyskerin pseudouridine synthase 1)
- Dock7 (dedicator of cytokinesis 7)
- Dok7 (docking protein 7)
- Dync1h1 (dynein cytoplasmic 1 heavy chain 1)
- Ears2 (glutamyl-tRNA synthetase 2, mitochondrial)
- Ecel1 (endothelin converting enzyme-like 1)
- Emg1 (EMG1 N1-specific pseudouridine methyltransferase)
- Fbln1 (fibulin 1)
- Gfra4 (GDNF family receptor alpha 4)
- Gldn (gliomedin)
- Gpkow (G patch domain and KOW motifs)
- Musk (muscle associated receptor tyrosine kinase)
- Myh11 (myosin heavy chain 11)
- Myh7 (myosin heavy chain 7)
- Nalcn (sodium leak channel, non-selective)
- Nde1 (nudE neurodevelopment protein 1)
- Nup88 (nucleoporin 88)
- Pcnt (pericentrin)
- Phgdh (phosphoglycerate dehydrogenase)
- Piezo2 (piezo-type mechanosensitive ion channel component 2)
- Pole (DNA polymerase epsilon, catalytic subunit)
- Polr3a (RNA polymerase III subunit A)
- Pot1 (protection of telomeres 1)
- Psat1 (phosphoserine aminotransferase 1)
- Ptf1a (pancreas associated transcription factor 1a)
- Rapsn (receptor-associated protein of the synapse)
- Ror2 (receptor tyrosine kinase-like orphan receptor 2)
- Rtel1 (regulator of telomere elongation helicase 1)
- Ryr1 (ryanodine receptor 1)
- Ryr2 (ryanodine receptor 2)
- Scn8a (sodium voltage-gated channel alpha subunit 8)
- Skic2 (SKI2 subunit of superkiller complex)
- Skic3 (SKI3 subunit of superkiller complex)
- Spag16 (sperm associated antigen 16)
- Tert (telomerase reverse transcriptase)
- Tmpo (thymopoietin)
- Unc50 (unc-50 inner nuclear membrane RNA binding protein)
- Vps13d (vacuolar protein sorting 13 homolog D)

Identifier: DOID:9002231
Synonyms: intrauterine growth restriction; Intrauterine Growth Retardation; IUGR
Parent terms: is a Fetal Diseases; is a Growth Disorders
Child terms with annotated genes: Bowen-Conradi syndrome (1); IMAGe syndrome (1); Seckel syndrome 4 (1); Neu-Laxova syndrome 1 (2); Wiedemann-Rautenstrauch syndrome (2); fetal akinesia deformation sequence syndrome (29); trichohepatoenteric syndrome (3); GRACILE syndrome (1); IMAGEI Syndrome (1); X-linked Microhydranencephaly (1); Hoyeraal-Hreidarsson Syndrome (5); Silver-Russell Syndrome 3 (1); Microcephalic Osteodysplastic Primordial Dwarfism (5); Permanent Neonatal Diabetes Mellitus, with Cerebellar Agenesis (1)
